Compound: montelukast
Species: Homo sapiens
Database: DSigDB
Evidence: text mining of abstracts

Genes named with it (41):
- IL27 (interleukin 27): PMID 21804021, 20384875, 22244736, 23192623, 24299021
- HLP (hyperkeratosis lenticularis perstans): PMID 21838784, 20931329, 21189140, 21697463, 21854345, 21289076
- CDT1 (chromatin licensing and DNA replication factor 1): PMID 21112334, 21189140, 21189140, 21189140, 19685171, 25063753
- IL4 (interleukin 4): PMID 22694937, 20406596, 23192623, 23688412, 23009745, 20636401
- HBB (hemoglobin subunit beta): PMID 23024899, 24244274, 24244274, 21542248, 23110360, 23720132
- CASP3 (caspase 3): PMID 24887376, 24360058, 24879954, 23809995, 24370493, 24456746
- CSF2 (colony stimulating factor 2): PMID 23269595, 21562735, 20219953, 21122279, 24080250
- CYSLTR1 (cysteinyl leukotriene receptor 1): PMID 22499509, 22723160, 21169002, 22407900, 23801612, 22846852
- CYGB (cytoglobin): PMID 22951980, 20592724, 22419147, 20931329, 21189140, 22930276
- ATP8A2 (ATPase phospholipid transporting 8A2): PMID 23301103, 22900140, 20453199, 23827679, 22699622, 22857388
- INS (insulin): PMID 23209380, 24027179, 20957001, 24274089, 24145359, 22829452
- TSC1 (TSC complex subunit 1): PMID 24478706, 24442106, 19943161, 21699017, 20698768, 20698768
- RNASE3 (ribonuclease A family member 3): PMID 24367275, 20159258, 23606983, 24649919, 24299021
- CCL11 (C-C motif chemokine ligand 11): PMID 23855447, 24151607, 24332218, 20219953, 20636401, 24126112
- CYP2B6 (cytochrome P450 family 2 subfamily B member 6): PMID 20380463, 21697463, 21289076, 21289076, 21336516
- TNF (tumor necrosis factor): PMID 23091735, 19898739, 20001651, 20827340, 21254736, 20813166
- LDHA (lactate dehydrogenase A): PMID 24998647, 24992621, 24879954, 19515388, 21985664, 21419608
- SLCO2B1 (solute carrier organic anion transporter family member 2B1): PMID 20974993, 23151832, 23151832, 23970434, 23970434
- NONO (non-POU domain containing octamer binding): PMID 22784441, 22497221, 23386612, 21525719, 21456056
- IL10 (interleukin 10): PMID 23946461, 23946461, 20462055, 21034736, 22244736, 23192623
- CYP2C8 (cytochrome P450 family 2 subfamily C member 8): PMID 21352267, 20592724, 21838784, 21838784, 20931329, 20931329
- IL6 (interleukin 6): PMID 23801612, 20827340, 21034736, 23933499, 24686047, 22848603
- MPO (myeloperoxidase): PMID 20850724, 20153621, 22260262, 24494466, 22170092, 22696878
- CYSLTR2 (cysteinyl leukotriene receptor 2): PMID 23801612, 24998647, 21105577, 22158862, 24141567, 22734808
- RHO (rhodopsin): PMID 24611218, 24968612, 20688311, 24099269, 21232535, 21146470
- ALB (albumin): PMID 22591647, 23110360, 24024329, 21644233, 21985664
- TP53 (tumor protein p53): PMID 21112562, 24442106, 22280219, 24118308, 21655231, 22537085
- TRAPPC9 (trafficking protein particle complex subunit 9): PMID 20976161, 21982994, 20735385, 23240855, 23244755
- ATP4A (ATPase H+/K+ transporting subunit alpha): PMID 23011974, 21073625, 19934772, 22043753, 21443279
- KCNJ13 (potassium inwardly rectifying channel subfamily J member 13): PMID 21896390, 20512521, 20589001, 24727834, 23695327, 23493210
- SLC7A1 (solute carrier family 7 member 1): PMID 21681572, 23931278, 21699017, 24992621, 22449377, 21419608
- IL5 (interleukin 5): PMID 23855447, 24648689, 20100599, 24822215, 20219953, 21443279
- DNAI1 (dynein axonemal intermediate chain 1): PMID 21172678, 23841530, 22958412, 24433589, 23300347, 23684855
- VEGFA (vascular endothelial growth factor A): PMID 20156703, 20634223, 22519966, 22519966, 21278842, 24126112
- GALP (galanin like peptide): PMID 20533761, 24618303, 21708061, 22525385, 20453555, 23902458
- ALOX5 (arachidonate 5-lipoxygenase): PMID 22178932, 22178932, 21385196, 24858057, 24858057, 24465039
- CYREN (cell cycle regulator of NHEJ): PMID 22975158, 22036675, 21544889, 22644257, 21118776, 23286173
- AKR1B1 (aldo-keto reductase family 1 member B): PMID 22544659, 19697434, 19933380, 24024329, 24737870, 24562976
- OPTN (optineurin): PMID 21900009, 23954527, 22699622, 20159258, 20083671, 23192623
- IL13 (interleukin 13): PMID 20416451, 23262177, 21121394, 20533761, 22218843, 24131737
- FEV (FEV transcription factor, ETS family member): PMID 20858150, 21281871, 24089325, 20936994, 22819521
